Organism: Homo sapiens
Source: Harmonizome dataset DisGeNET Gene-Phenotype Associations
Set type: phenotype
Association: gene-phenotype associations curated from genetic association studies
Measurement: genetic association by data aggregation from genome-wide association and other genetic association studies

Genes (52):
- ACHE (acetylcholinesterase (Yt blood group))
- ADA (adenosine deaminase)
- APOE (apolipoprotein E)
- ATAD1 (ATPase family AAA domain containing 1)
- ATP13A2 (ATPase cation transporting 13A2)
- ATXN7 (ataxin 7)
- BCHE (butyrylcholinesterase)
- CACNA1A (calcium voltage-gated channel subunit alpha1 A)
- CCK (cholecystokinin)
- CCKAR (cholecystokinin A receptor)
- CFP (complement factor properdin)
- CHM (CHM Rab escort protein)
- CLN6 (CLN6 transmembrane ER protein)
- COMT (catechol-O-methyltransferase)
- CPOX (coproporphyrinogen oxidase)
- CYP2B6 (cytochrome P450 family 2 subfamily B member 6)
- DNAJC13 (DnaJ heat shock protein family (Hsp40) member C13)
- DNAJC5 (DnaJ heat shock protein family (Hsp40) member C5)
- DRD1 (dopamine receptor D1)
- DRD3 (dopamine receptor D3)
- DRD4 (dopamine receptor D4)
- DTNBP1 (dystrobrevin binding protein 1)
- EIF4G1 (eukaryotic translation initiation factor 4 gamma 1)
- EPM2A (EPM2A glucan phosphatase, laforin)
- FBXO7 (F-box protein 7)
- FIG4 (FIG4 phosphoinositide 5-phosphatase)
- FOXP2 (forkhead box P2)
- GBA1 (glucosylceramidase beta 1)
- GIGYF2 (GRB10 interacting GYF protein 2)
- GRM5 (glutamate metabotropic receptor 5)
- GRN (granulin precursor)
- HCRT (hypocretin neuropeptide precursor)
- HLA-DQA1 (major histocompatibility complex, class II, DQ alpha 1)
- HOMER1 (homer scaffold protein 1)
- LOC101060233
- LRRK2 (leucine rich repeat kinase 2)
- NHLRC1 (NHL repeat containing E3 ubiquitin protein ligase 1)
- NRG1 (neuregulin 1)
- OPN1MW (opsin 1, medium wave sensitive)
- OPN1MW2 (opsin 1, medium wave sensitive 2)
- PITX3 (paired like homeodomain 3)
- PPOX (protoporphyrinogen oxidase)
- REM1 (RRAD and GEM like GTPase 1)
- SKAP2 (src kinase associated phosphoprotein 2)
- SLC6A3 (solute carrier family 6 member 3)
- SMUG1 (single-strand-selective monofunctional uracil-DNA glycosylase 1)
- SNCA (synuclein alpha)
- SNCB (synuclein beta)
- SON (SON DNA and RNA binding protein)
- TH (tyrosine hydroxylase)
- VPS35 (VPS35 retromer complex component)
- VWF (von Willebrand factor)

Gene set: Hallucinations
Perceptions in a conscious and awake state in the absence of external stimuli which have qualities of real perception, in that they are vivid, substantial, and located in external objective space. (Human Phenotype Ontology, HP_0000738)
Link: https://www.disgenet.org/browser/0/1/0/C0544668
